Organism: Homo sapiens
Source: DisGeNET, all sources
Class: Neoplastic Process

Score 0.1 to 0.3 (3):
DDIT3 EWSR1 FUS

Score below 0.1, mostly text-mined (58):
- CD6 (CD6 molecule)
- CDK4 (cyclin dependent kinase 4)
- TP53 (tumor protein p53)
- MDM2 (MDM2 proto-oncogene)
- ATF1 (activating transcription factor 1)
- CDKN2A (cyclin dependent kinase inhibitor 2A)
- HSP90AA1 (heat shock protein 90 alpha family class A member 1)
- PIK3CA (phosphatidylinositol-4,5-bisphosphate 3-kinase catalytic subunit alpha)
- PIK3CB (phosphatidylinositol-4,5-bisphosphate 3-kinase catalytic subunit beta)
- PIK3CD (phosphatidylinositol-4,5-bisphosphate 3-kinase catalytic subunit delta)
- PIK3CG (phosphatidylinositol-4,5-bisphosphate 3-kinase catalytic subunit gamma)
- PPARG (peroxisome proliferator activated receptor gamma)
- PRG4 (proteoglycan 4)
- ALK (ALK receptor tyrosine kinase)
- APC (APC regulator of Wnt signaling pathway)
- CTAG1B (cancer/testis antigen 1B)
- E2F1 (E2F transcription factor 1)
- ERBB3 (erb-b2 receptor tyrosine kinase 3)
- FGFR2 (fibroblast growth factor receptor 2)
- MTOR (mechanistic target of rapamycin kinase)
- GDNF (glial cell derived neurotrophic factor)
- GLI1 (GLI family zinc finger 1)
- HCCS (holocytochrome c synthase)
- HLA-C (major histocompatibility complex, class I, C)
- HMGA1 (high mobility group AT-hook 1)
- HTC2 (hypertrichosis 2 (generalized, congenital))
- IFNG (interferon gamma)
- IGF1 (insulin like growth factor 1)
- RPSA (ribosomal protein SA)
- LRP1 (LDL receptor related protein 1)
- NNAT (neuronatin)
- SERPINE1 (serpin family E member 1)
- PLAG1 (PLAG1 zinc finger)
- PML (PML nuclear body scaffold)
- PTPRA (protein tyrosine phosphatase receptor type A)
- RET (ret proto-oncogene)
- S100A1 (S100 calcium binding protein A1)
- S100B (S100 calcium binding protein B)
- ZEB1 (zinc finger E-box binding homeobox 1)
- THPO (thrombopoietin)
- VIM (vimentin)
- WNT1 (Wnt family member 1)
- NR4A3 (nuclear receptor subfamily 4 group A member 3)
- FGF23 (fibroblast growth factor 23)
- HMGA2 (high mobility group AT-hook 2)
- TAF15 (TATA-box binding protein associated factor 15)
- CLDN6 (claudin 6)
- MVP (major vault protein)
- EBP (EBP cholestenol delta-isomerase)
- INTS1 (integrator complex subunit 1)
- ZNF654 (zinc finger protein 654)
- ANKRD36B (ankyrin repeat domain 36B)
- CREB3L2 (cAMP responsive element binding protein 3 like 2)
- PDIK1L (PDLIM1 interacting kinase 1 like)
- CTAG1A (cancer/testis antigen 1A)
- MIR135B (microRNA 135b)
- MXLPO (Myxoid liposarcoma)
- H3P10 (H3 histone pseudogene 10)

Disease: Myxoid/Round Cell Liposarcoma
UMLS: C0545074
